# epilepsy (part 1 of 2)

Organism: Rattus norvegicus
Source: Rat Genome Database disease ontology annotations
Further genes annotated only to more specific terms: 608
Evidence codes: IAGP association of genotype and phenotype; IDA direct assay; IEP expression pattern; IMP mutant phenotype; ISO sequence orthology; ISS sequence or structural similarity

A brain disease that is characterized by the occurrance of at least two unprovoked seizures resulting from a persistent epileptogenic abnormality of the brain that is able to spontaneously generate paroxysmal activity and typically manifested by sudden brief episodes of altered or diminished consciousness, involuntary movements, or convulsions.

Genes annotated directly (971):
- Galns: ISO from ClinVar PMID:25741868
- Lamb1: ISO from ClinVar PMID:25741868
- Zmym2: ISO from ClinVar PMID:25741868
- Hdac4: ISO PMID:19672313; ISO from ClinVar PMID:25741868
- Smc1a: ISO from ClinVar PMID:17273969; ISO from CTD PMID:29942082
- Eya1: ISO from ClinVar PMID:17576681
- Nrg1: IEP PMID:28350885
- Polr3b: ISO from ClinVar PMID:25741868
- Exosc9: ISO from ClinVar PMID:25741868
- Cdhr1: ISO from ClinVar PMID:20087419
- Ctsa (cathepsin A): ISO from ClinVar PMID:25741868
- Dnah14: ISO from ClinVar PMID:25741868
- Aldh18a1: ISO from ClinVar PMID:25077174
- Vps13b: ISO from ClinVar PMID:12730828
- Acsl4: ISO from ClinVar PMID:11889465
- Pdhb: ISO from ClinVar PMID:25741868
- Gphn: ISO from ClinVar PMID:25741868
- Vdac1: ISO from CTD PMID:17893921
- Plekhg2: ISO from ClinVar PMID:25741868
- Kat6a: ISO from ClinVar PMID:25741868
- Ranbp2: ISO from ClinVar PMID:25741868
- Ddc: ISO from ClinVar PMID:25001633
- Matn4 (matrilin 4): ISO from ClinVar; ISO from ClinVar PMID:25558065
- Sos1: ISO from ClinVar PMID:17143285; ISO from ClinVar PMID:25741868
- Cc2d2a: ISO from ClinVar PMID:16199547
- Alg14: ISO from ClinVar PMID:25741868
- Gabrg2: ISO from ClinVar PMID:11326275; ISO from ClinVar PMID:23708187
- Ndufa10: ISO from ClinVar PMID:25741868
- Gabra4 (gamma-aminobutyric acid type A receptor subunit alpha 4): ISO from ClinVar PMID:25741868
- Cacna1s: ISO from ClinVar PMID:25741868
- Mecp2: ISO from ClinVar PMID:10508514; ISO from ClinVar PMID:10767337; ISO from CTD PMID:29942082
- Plp1md: IAGP PMID:2479544
- Rsf1: ISO from ClinVar PMID:25741868
- Emc1: ISO from ClinVar PMID:25741868
- Bckdk: ISO from ClinVar PMID:25741868
- G6pd: ISO from ClinVar PMID:11499668
- Dhdds: ISO from ClinVar PMID:28492532
- Tbp: ISO from ClinVar PMID:25741868
- Grik2: ISO from ClinVar PMID:25741868
- Pgap2: ISO from ClinVar PMID:25741868
- Pik3r2: ISO from ClinVar PMID:16357568; ISO from ClinVar PMID:25741868
- Ppp5c: ISO from ClinVar PMID:35361529
- Kmt5b: ISO from ClinVar PMID:25741868
- Stag2 (STAG2 cohesin complex component): ISO from ClinVar PMID:25741868
- Ntrk1: ISO from ClinVar PMID:10982191
- Mlycd: ISO from ClinVar PMID:28492532
- Myh6: ISO from ClinVar PMID:28492532
- Ago4: ISO from ClinVar PMID:25741868
- Nsdhl (NAD(P) dependent 3-beta-hydroxysteroid dehydrogenase NSDHL): ISO from ClinVar PMID:25741868
- Tgfb1 (transforming growth factor, beta 1): ISO from CTD PMID:29483653
- Nexmif: ISO from ClinVar PMID:15466006; ISO from CTD PMID:29942082
- Cradd: ISO from ClinVar PMID:25741868
- Rnf13: ISO from ClinVar PMID:25741868
- Mmachc: ISO from ClinVar PMID:16311595
- Kcna1: ISO from ClinVar PMID:23349320; ISS from MouseDO
- Chrm1: ISO from CTD PMID:18333967
- Mgat2: ISO from ClinVar PMID:25741868
- Mycn: ISO from ClinVar PMID:25741868
- Bid: treatment, IEP PMID:11493022
- Ercc6: ISO from ClinVar PMID:25741868
- Efhc1: ISO from ClinVar PMID:12439895; ISO from ClinVar PMID:15258581
- Ache: ISO PMID:7634486
- Kcnab2: ISO from ClinVar; ISO from CTD PMID:11580756
- Fmn2: ISO from ClinVar PMID:25741868
- Alg1: ISO from ClinVar PMID:17576681
- Trim8: ISO from ClinVar PMID:25741868
- Kiaa0586: ISO from ClinVar PMID:25741868
- Tacc1: ISO from ClinVar PMID:25741868
- Cyp27a1: ISO from ClinVar PMID:10775536
- Th: IEP PMID:19605093; ISO from ClinVar PMID:25741868
- Thoc2: ISO from ClinVar PMID:25741868
- Msl3 (MSL complex subunit 3): ISO from ClinVar PMID:25741868
- Plcb1: ISO from ClinVar PMID:25741868
- Tubb3: ISO from ClinVar PMID:25741868
- Samhd1: ISO from ClinVar PMID:22461318
- Dnajc7 (DnaJ heat shock protein family (Hsp40) member C7): ISO from ClinVar PMID:25741868
- Pex26 (peroxisomal biogenesis factor 26): ISO from ClinVar PMID:12851857
- Pex10: ISO from ClinVar PMID:25741868
- Trpm4: ISO from ClinVar PMID:21887725; ISO from ClinVar PMID:25741868
- Ptch1: ISO from ClinVar PMID:19557015
- Abcg8: ISO from ClinVar PMID:11099417
- Cbs: ISO from ClinVar PMID:10363126
- Kif7: ISO from ClinVar PMID:25741868
- Kdm6a (lysine demethylase 6A): ISO from ClinVar PMID:23076834
- Mink1: ISO from ClinVar PMID:25741868
- Ndufaf8: ISO from ClinVar PMID:25741868
- Htr7: ISO PMID:17485199
- Chd7: ISO from ClinVar PMID:16169932
- Csnk2a1: ISO from ClinVar PMID:11574463
- Abcc2: treatment, IMP PMID:12663688
- Smpd4: ISO from ClinVar PMID:25741868
- Scn4a: ISO from ClinVar PMID:1310898
- Alg13: ISO from ClinVar PMID:25741868; ISO from CTD PMID:29942082
- Gabra2: ISO from ClinVar PMID:25741868
- Ccdc88c: ISO from ClinVar PMID:18414213
- Cacnb4: ISO from ClinVar PMID:25741868
- Kmt2e: ISO from ClinVar PMID:25741868
- Csf1r: ISO from ClinVar PMID:24120500
- Ccnd2: ISO from ClinVar PMID:24705253
- Nr4a2: IEP PMID:9221923; ISO from ClinVar
- Gck: ISO from ClinVar PMID:11942313
- Camk2b: ISO from ClinVar PMID:25741868
- Unc80: ISO from ClinVar PMID:25741868
- Camk2d: IAGP PMID:20638246
- Glud1: ISO from ClinVar PMID:10636977
- Slc25a12: ISO from ClinVar PMID:17576681
- Mif: IDA PMID:20626060
- Lrpprc: ISO from ClinVar; ISO from ClinVar PMID:25741868
- Hsd17b10: ISO from ClinVar PMID:28492532
- Aff3: ISO from ClinVar PMID:25741868
- Mcph1: ISO from ClinVar PMID:28492532
- Gad2: IEP PMID:14620876; ISS from MouseDO
- Wwox<lde>: IAGP PMID:17803050; IAGP PMID:18676360; IAGP PMID:19500159
- Blm: ISO from ClinVar PMID:25741868
- Zfx: ISO from ClinVar PMID:25741868
- Stard9: ISO from ClinVar PMID:25741868
- Dnmt3a: ISO from ClinVar PMID:25741868
- Ryr2: ISO from ClinVar PMID:25741868
- Echs1: ISO from ClinVar PMID:25741868
- Tmem67: ISO from ClinVar PMID:20232449
- Slc12a3: ISO from ClinVar PMID:12112667
- Cubn: ISO from ClinVar PMID:25741868
- Morc2: ISO from ClinVar PMID:25741868
- Eif2s3 (eukaryotic translation initiation factor 2 subunit gamma): ISO from ClinVar PMID:25741868
- Klhl7: ISO from ClinVar PMID:27392078
- Chd2: ISO from ClinVar PMID:15988005; ISO from CTD PMID:23708187; ISO from ClinVar PMID:25741868
- Gdnf: ISO PMID:19162016
- Nbea: ISO from ClinVar PMID:25741868
- Usp9x: ISO from ClinVar PMID:25741868
- Kcnma1 (potassium calcium-activated channel subfamily M alpha 1): ISO from ClinVar PMID:25741868
- Pgap3: ISO from ClinVar PMID:24439110
- Atp6v1b2: ISO from ClinVar PMID:25741868; ISS from MouseDO
- Zc4h2: ISO from ClinVar PMID:25741868
- Slc12a5: ISO from CTD PMID:12000122; ISS from MouseDO
- Sdha: ISO from ClinVar PMID:20484225
- H1f4: ISO from ClinVar PMID:23945933
- Ryr3: ISO from ClinVar PMID:10664581
- Ddx11: ISO from ClinVar PMID:25741868
- Dok7: ISO from ClinVar PMID:16917026; ISO from ClinVar PMID:25741868
- Zfyve26: ISO from ClinVar PMID:18394578
- Ret: ISO from ClinVar PMID:24336963
- Pfas: ISO from ClinVar PMID:25741868
- Tp63: ISO from ClinVar PMID:10535733
- Syt1 (synaptotagmin 1): ISO from ClinVar PMID:15456828
- Get4: ISO from ClinVar PMID:25741868
- Nod2: ISO from ClinVar PMID:11385576
- Cpt2: ISO from ClinVar PMID:10090476; ISO from ClinVar PMID:12673791
- Dhps: ISO from ClinVar PMID:25741868
- Brat1: ISO from ClinVar PMID:22279524
- Bptf: ISO from ClinVar PMID:25741868
- Satb2: ISO from ClinVar PMID:17377962
- Srcap: ISO from ClinVar; ISO from ClinVar PMID:25741868
- Spred1: ISO from ClinVar PMID:19920235
- Gigyf1: ISO from ClinVar PMID:25741868
- Acadm (acyl-CoA dehydrogenase medium chain): ISO from ClinVar PMID:11346377
- B9d2: ISO from ClinVar PMID:28492532
- Des: ISO from ClinVar PMID:17325244
- Col18a1: ISO from ClinVar PMID:28492532
- Wdr62: ISO from ClinVar PMID:28492532
- Ehmt1: ISO from ClinVar PMID:25741868
- Chrnb1: ISO from ClinVar PMID:17576681
- Slc13a5: ISO from ClinVar PMID:25741868
- Rheb: ISO from ClinVar PMID:25741868
- Fcgr3a: susceptibility, ISO PMID:17596285
- Alb (albumin): ISO from CTD PMID:15356194
- Dnm1l: ISO from ClinVar PMID:20696759
- Aldh7a1 (aldehyde dehydrogenase 7 family, member A1): ISO from ClinVar PMID:16159904; ISO from ClinVar PMID:16199547
- Coasy: ISO from ClinVar PMID:17576681
- Astn2: ISO from ClinVar PMID:25741868
- Palb2: ISO from ClinVar PMID:17200668
- Kmt2d: ISO from ClinVar PMID:20711175
- Dhx37: ISO from ClinVar PMID:28492532
- Ank3: ISO from ClinVar PMID:25741868
- Pgf (placental growth factor): ISO PMID:22160787
- Arhgef15: ISO from ClinVar PMID:28492532
- Apob: ISO from ClinVar PMID:25741868
- Kcnc1: ISO from ClinVar PMID:25741868; ISO from ClinVar PMID:26467025
- Afg3l2: ISO from ClinVar PMID:25741868
- Ap2s1: ISO from ClinVar PMID:25741868
- Cftr: ISO from ClinVar PMID:11732487
- Azgp1: IEP PMID:28576733
- Cd40lg: ISO from ClinVar PMID:10366125
- Kif5a: ISO PMID:23217743
- Pts (6-pyruvoyl-tetrahydropterin synthase): ISO from ClinVar PMID:17576681
- Nav3: ISO from ClinVar PMID:25741868
- Fcgr2a: susceptibility, ISO PMID:17596285
- Bap1 (BRCA1 associated deubiquitinase 1): ISO from ClinVar PMID:25741868
- Lyn: ISO from ClinVar PMID:28492532
- Adnp: ISO from ClinVar PMID:25741868; ISO from ClinVar PMID:28492532
- Hcn2: ISO from ClinVar PMID:25741868
- Smarca2: ISO from ClinVar PMID:22366787
- Amer1 (APC membrane recruitment protein 1): ISO from ClinVar PMID:25741868
- Cacna1e: ISO from ClinVar PMID:22495309
- Sf3b1: ISO from ClinVar PMID:25741868
- Abcd4: ISO from ClinVar PMID:25741868
- Gripap1: ISO from ClinVar PMID:25741868
- Atp1a3: ISO from ClinVar PMID:14499619; ISO PMID:25656163
- Il6: IEP PMID:28303499
- Rps6ka3 (ribosomal protein S6 kinase A3): ISO from ClinVar PMID:25741868
- Kcnh1: ISO from ClinVar PMID:23020937; ISO from CTD PMID:25420144
- Col6a1: ISO from ClinVar PMID:20302629
- Sox11 (SRY-box transcription factor 11): ISO from ClinVar PMID:25741868
- Cntnap2: IMP PMID:28364455; ISO from ClinVar PMID:19896112; ISO from CTD PMID:20502679
- Dnajc5: ISO from ClinVar PMID:25741868
- Becn1: IEP PMID:20838925
- Asic1: ISO from ClinVar PMID:25741868
- Mycbp2: ISO from ClinVar PMID:25741868
- Qrich1: ISO from ClinVar PMID:25741868
- Dlg4: ISO from ClinVar PMID:25741868
- Eftud2: ISO from ClinVar PMID:25741868
- Acad8 (acyl-CoA dehydrogenase family, member 8): ISO from ClinVar PMID:16857760
- Scn9a: ISO from ClinVar PMID:25741868
- Ern1: ISO from CTD PMID:19558813
- Sox5: ISO from ClinVar PMID:25741868
- Acta2: ISO from ClinVar PMID:25741868
- Stra6 (signaling receptor and transporter of retinol STRA6): ISO from ClinVar PMID:19839040
- Pomp: ISO from ClinVar PMID:25741868
- Mbd5 (methyl-CpG binding domain protein 5): ISO from ClinVar PMID:25741868
- Ccdc186: ISO from ClinVar PMID:33259146
- Cplx1 (complexin 1): ISO PMID:11163241
- Slc26a2: ISO from ClinVar PMID:25741868
- Gatad2b (GATA zinc finger domain containing 2B): ISO from ClinVar PMID:25741868
- Kdm5c: ISO from ClinVar PMID:15586325
- Tuba1a: ISO from ClinVar PMID:18414213
- Grcc10: ISO from ClinVar PMID:21937992
- Clcn5: ISO from ClinVar PMID:25741868
- Hivep2: ISO from ClinVar PMID:25741868
- Snx14 (sorting nexin 14): ISO from ClinVar PMID:25439728
- Slc26a3: ISO from ClinVar PMID:25741868
- Cyp21a1: ISO from ClinVar PMID:12213891
- Nmnat1: ISO from ClinVar PMID:24940029
- Wdr81: ISO from ClinVar PMID:21885617
- Slc16a2: ISO from ClinVar PMID:20083155
- Setd2 (SET domain containing 2, histone lysine methyltransferase): ISO from ClinVar; ISO from ClinVar PMID:25741868
- Gucy2e: ISO from ClinVar PMID:10951519
- Rnaseh2a (ribonuclease H2, subunit A): ISO from ClinVar PMID:17846997
- Szt2 (SZT2 subunit of KICSTOR complex): ISO from ClinVar PMID:17576681; ISO from ClinVar PMID:23932106
- Ppp2r5c (protein phosphatase 2, regulatory subunit B', gamma): ISO from ClinVar PMID:25741868
- Stag1: ISO from ClinVar PMID:25741868
- Wwox: IAGP PMID:17803050; IAGP PMID:18676360; IAGP PMID:19500159; 1 more
- Avpr2: ISO from ClinVar PMID:15872203
- Huwe1: ISO from ClinVar PMID:25741868
- Fgg: ISO from ClinVar PMID:18549327
- Kctd7: ISO from ClinVar PMID:22606975; ISO from ClinVar PMID:25741868
- Tbck: ISO from ClinVar PMID:16199547
- Psat1: ISO from ClinVar PMID:25741868
- Setd1a: ISO from ClinVar PMID:25741868
- Eif2b5: ISO from ClinVar PMID:25741868
- Pomc: ISO from CTD PMID:20708863; ISO from ClinVar PMID:25741868
- Mrpl44: ISO from ClinVar PMID:28492532
- Arid1a (AT-rich interaction domain 1A): ISO from ClinVar PMID:25741868
- Pla2g6: ISO from ClinVar PMID:16783378
- Ino80: ISO from ClinVar PMID:25558065
- Dpyd: ISO from ClinVar PMID:10071185
- Msh6: ISO from ClinVar PMID:15483016
- Bbs12: ISO from ClinVar PMID:20827784
- Stat1: ISO from ClinVar PMID:28492532
- Ptpn11: ISO from ClinVar PMID:11992261
- Syngap1: ISO from CTD PMID:23708187; ISO from ClinVar PMID:25741868
- Traf3: ISO from ClinVar PMID:28492532
- Magel2: ISO from ClinVar PMID:25473036; ISO from ClinVar PMID:28492532
- Grin2a: ISO from ClinVar PMID:16199547; ISO from CTD PMID:20890276
- Dock7: ISO from ClinVar PMID:17576681; ISO from ClinVar PMID:25741868
- Suox: ISO from ClinVar PMID:12368985
- Chrna1: ISO from ClinVar PMID:28492532
- Grm8: IDA PMID:17940877
- Snap25: ISO from ClinVar PMID:25741868; ISO from CTD PMID:29942082
- Ext2: ISO from ClinVar PMID:25741868
- Dchs1: ISO from ClinVar PMID:25741868
- Ppt1 (palmitoyl-protein thioesterase 1): ISO from ClinVar PMID:10191107
- Bub1b: ISO from ClinVar PMID:25741868
- Lrba: ISO from ClinVar PMID:28492532
- Gnas: ISO from ClinVar PMID:10980525
- Trappc11: ISO from ClinVar PMID:25741868
- Scn5a: ISO from ClinVar PMID:12106943
- Lins1: ISO from ClinVar PMID:28492532
- Cacna1c: ISO from ClinVar PMID:25741868
- Vps13a: ISO from ClinVar PMID:25741868
- Slc2a1: ISO from ClinVar PMID:10980529; ISO from ClinVar PMID:11076005; ISO from ClinVar PMID:15132717
- Dars2: ISO from ClinVar PMID:17384640
- Ago1: ISO from ClinVar PMID:25741868
- Krit1: ISO from ClinVar PMID:10508515
- Abca4: ISO from ClinVar PMID:10958761
- Opa1: ISO from ClinVar PMID:17722006
- Cdh15: ISO from ClinVar PMID:25741868
- Rab5c: ISO from ClinVar PMID:25741868
- Tmprss3: ISO from ClinVar PMID:11907649
- Mn1: ISO from ClinVar PMID:25741868
- Cep290: ISO from ClinVar PMID:25741868
- Dcx: ISO from ClinVar PMID:11175293; ISO PMID:18575605 | onset, IMP PMID:20164125
- Syvn1: ISO from ClinVar PMID:25741868
- Clcn3: ISO from ClinVar PMID:25741868
- Auts2: ISO from CTD PMID:20502679; ISO from ClinVar PMID:25205402
- Vdac2: ISO from CTD PMID:17893921
- Abcb1b: IDA PMID:15380564
- Fkrp: ISO from ClinVar PMID:25741868
- Tango2: ISO from ClinVar PMID:25741868
- Rit1: ISO from ClinVar PMID:24033266
- Grm1: ISO from CTD PMID:19853022
- Ppp1r3f: ISO from ClinVar PMID:25741868
- Mir494: ameliorates, IDA PMID:32308116
- Fbn2: ISO from ClinVar PMID:28492532
- Gnao1: ISO from ClinVar PMID:17576681; ISO from CTD PMID:29942082
- Sptbn4: ISO from ClinVar PMID:25741868
- Ccnf: ISO from ClinVar PMID:22277662
- Polr3a: ISO from ClinVar PMID:21855841
- Rps2: ISO from ClinVar PMID:28492532
- Frmpd4: ISO from ClinVar PMID:25741868
- Gria1: IEP PMID:19154779; ISO PMID:16142284
- Pigo: ISO from ClinVar PMID:25741868
- Med27: ISO from ClinVar PMID:25741868
- Lmtk3: ISO from ClinVar PMID:25741868
- Slc25a13: ISO from ClinVar PMID:11153906
- Sik1 (salt-inducible kinase 1): ISO from ClinVar PMID:25741868
- Otog: ISO from ClinVar PMID:10655058
- Cyfip2: ISO from ClinVar PMID:21107423
- Ddx3x: ISO from ClinVar PMID:22722829; ISO from CTD PMID:29942082
- Nus1: ISO from ClinVar PMID:25741868
- Crebbp: ISO from ClinVar PMID:25741868
- Adgrv1: ISO from ClinVar PMID:24033266
- Pacs1: ISO from ClinVar PMID:25741868
- Rogdi: ISO from ClinVar PMID:22424600
- Tbl1xr1: ISO from ClinVar PMID:28492532
- Kcna2: ISO from ClinVar PMID:2533790; ISO from ClinVar PMID:25741868
- Sp9: ISO from ClinVar PMID:25741868
- Cpa6: ISO from ClinVar PMID:23105115
- Ctc1: ISO from ClinVar PMID:22267198
- Cacna2d1: ISO from ClinVar PMID:25741868
- Pnpla1: ISO from ClinVar PMID:25741868
- Cad (carbamoyl-phosphate synthetase 2, aspartate transcarbamylase, and dihydroorotase): ISO from ClinVar PMID:25741868
- Drosha: ISO from ClinVar PMID:25741868
- Calm1 (calmodulin 1): ISO from ClinVar PMID:25741868
- Gabrb3: ISO from CTD PMID:15878204; ISO from ClinVar PMID:23934111
- Tnxb: ISO from ClinVar PMID:25741868
- Shank2: ISO from ClinVar PMID:25741868
- Pex5: ISO from ClinVar PMID:25741868
- Spen: ISO from ClinVar PMID:25741868
- Med13l: ISO from ClinVar PMID:25741868
- Grin2d: ISO from ClinVar PMID:25741868
- Cit: IAGP PMID:10219263; ISO PMID:11086988
- Gpx4: ISO from ClinVar PMID:25741868
- Setd5: ISO from ClinVar PMID:25741868
- Stx7: ISO from ClinVar PMID:26395554
- Gad1: IEP PMID:14620876
- Csnk2b: ISO from ClinVar PMID:25741868
- Lonp1: ISO from ClinVar PMID:25741868
- Ndufb3: ISO from ClinVar PMID:25741868
- Tbcd: ISO from ClinVar PMID:25741868
- Alg11: ISO from ClinVar PMID:25741868
- Upf3b: ISO from ClinVar PMID:16199547
- Fgf12: ISO from ClinVar PMID:25741868
- Srpx2: ISO from ClinVar PMID:25741868
- Chrnb2: ISO from ClinVar PMID:25741868
- Glul: IDA PMID:21935729
- Stambp: ISO from CTD PMID:23542699
- Mpv17 (mitochondrial inner membrane protein MPV17): ISO from ClinVar PMID:23714749
- Rusc2: ISO from ClinVar PMID:25741868
- Cln6: ISO from ClinVar PMID:11727201; ISO from ClinVar PMID:19201763
- Nlrp12: ISO from ClinVar PMID:28492532
- Srrt: ISO from ClinVar PMID:25741868
- Cep152 (centrosomal protein 152): ISO from ClinVar PMID:21131973
- Tert: ISO from ClinVar PMID:28492532
- Kcnq3: ISO from ClinVar PMID:18354422; ISO from ClinVar PMID:25278462; ISO from ClinVar PMID:28492532
- Penk: IEP PMID:7898641
- Asxl1: ISO from ClinVar PMID:16412590
- Sparcl1 (SPARC like 1): ISO from CTD PMID:18488994
- Nf1: ISO from ClinVar PMID:10336779
- Alg8: ISO from ClinVar PMID:25741868
- Slc35a2 (solute carrier family 35 member A2): ISO from ClinVar PMID:25741868
- Spata7: ISO from ClinVar PMID:25741868
- Lrsam1: ISO from ClinVar PMID:25741868
- Hace1: ISO from ClinVar PMID:25741868
- Atrx: ISO from ClinVar PMID:25741868
- Gbe1 (1,4-alpha-glucan branching enzyme 1): ISO from ClinVar PMID:25741868
- Flcn: ISO from ClinVar PMID:25741868
- Hs3st6: ISO from ClinVar PMID:28492532
- Gria2: ISO PMID:7502080
- Slc37a4: ISO from ClinVar PMID:25741868
- Sncb (synuclein, beta): ISO from ClinVar PMID:15365127
- Axin2: ISO from ClinVar PMID:21472303
- Med12 (mediator complex subunit 12): ISO from ClinVar PMID:25741868
- Mylk: ISO from ClinVar PMID:25741868
- Rgs4 (regulator of G-protein signaling 4): treatment, IDA PMID:28320185
- Gamt: ISO from ClinVar; ISO from ClinVar PMID:15108290
- Med25: ISO from ClinVar PMID:25527630
- Mir125a: treatment, IDA PMID:31490757
- Dpagt1: ISO from ClinVar PMID:22742743
- Mpdu1: ISO from ClinVar PMID:25741868
- Bmpr1a: ISO from ClinVar PMID:25741868
- Dennd5b: ISO from ClinVar PMID:25741868
- Htra1: ISO from ClinVar PMID:19387015
- Naxe (NAD(P)HX epimerase): ISO from ClinVar PMID:25741868
- Triobp: ISO from ClinVar PMID:24033266
- Hes1: treatment, IMP PMID:23928226
- Flna: ISO from CTD PMID:11914408; ISO from ClinVar PMID:16299064; ISO PMID:18596546
- Ppp2r1a: ISO from ClinVar PMID:25741868
- Dhx15 (DEAH-box helicase 15): ISO from ClinVar PMID:25741868
- Tnni3: ISO from ClinVar PMID:25741868
- Rttn: ISO from ClinVar PMID:25741868
- Pitrm1: ISO from ClinVar PMID:25741868
- Slc25a19: ISO from ClinVar PMID:25741868
- Ppp2r5d: ISO from ClinVar PMID:19344873
- Hesx1 (HESX homeobox 1): ISO from ClinVar PMID:25741868
- Trpm3: ISO from ClinVar PMID:25741868
- Vps51: ISO from ClinVar PMID:25741868
- Cacna1a: ISO from ClinVar PMID:10024348; ISO PMID:9060410
- Nedd4l: ISO from ClinVar PMID:25741868
- mt-Nd1: ISO from ClinVar PMID:15466014
- Alg3: ISO from ClinVar; ISO from ClinVar PMID:25741868
- D2hgdh: ISO from ClinVar PMID:25741868
- Pigg: ISO from ClinVar PMID:25741868
- Xpo1: ISO from ClinVar PMID:25741868
- Nalcn: ISO from ClinVar PMID:25741868
- Gpx1: ISO from CTD PMID:19499324
- Eif4a2: ISO from ClinVar; ISO from ClinVar PMID:36528028
- Bard1: ISO from ClinVar PMID:24033266
- Asah1: ISO from ClinVar PMID:25741868
- Hmgcl: ISO from ClinVar PMID:12746442
- Grin2b: IEP PMID:19154779; ISO from CTD PMID:16407536; ISO from ClinVar PMID:25741868
- Npc1: ISO from ClinVar PMID:14970192; ISO from ClinVar PMID:28492532
- Ctcf: ISO from ClinVar PMID:25741868
- Ywhaz: ISO from ClinVar PMID:25741868
- Agbl2: ISO from ClinVar PMID:25741868
- Ctsd: ISO from ClinVar PMID:28492532
- Mef2c: ISO from ClinVar PMID:10715212; ISO from CTD PMID:20412115
- Arfgef1: ISO from ClinVar PMID:25741868
- Gnb1: ISO from ClinVar PMID:19344873; ISO from ClinVar PMID:24033266
- Capn1: treatment, IEP PMID:25924429
- Mthfr (methylenetetrahydrofolate reductase): ISO from ClinVar PMID:25741868
- Gtpbp3: ISO from ClinVar PMID:25741868
- Slc20a2 (solute carrier family 20 member 2): ISO from ClinVar PMID:25741868
- Clcn4 (Cl-/H+ antiporter 4): ISO from ClinVar PMID:25741868
- Shank3: ISO from ClinVar PMID:23758743
- Ddx17: ISO from ClinVar PMID:25741868
- Mmp9: ISO PMID:23182966
- Chek2: ISO from ClinVar PMID:10617473
- Col6a3: ISO from ClinVar PMID:20301676
- Pigq: ISO from ClinVar PMID:16199547
- Recql4: ISO from ClinVar PMID:12734318
- Ndufv1: ISO from ClinVar PMID:23631824
- Kcnq5: ISO from ClinVar PMID:25741868; ISO from ClinVar PMID:28492532
- Cln8: ISO from ClinVar PMID:10861296; ISO from ClinVar PMID:21990111
- Ankrd11: ISO from ClinVar PMID:21782149; ISO from CTD PMID:29942082
- Celsr1: ISO from ClinVar PMID:25741868
- Mboat7: ISO from ClinVar PMID:25741868
- Ahcy: ISO from ClinVar PMID:25741868
- Camsap1: ISO from ClinVar PMID:25741868
- Dctn2: ISO from ClinVar PMID:25741868
- Pogz: ISO from ClinVar PMID:25741868
- Cacna1b: ISO from ClinVar PMID:25741868
- Cul4b: ISO from ClinVar PMID:17236139
- H3f3b: ISO from ClinVar PMID:33268356
- Gnai1: ISO from ClinVar PMID:25741868
- Gpi: ISO from ClinVar PMID:25741868
- Mpo: ISO from ClinVar PMID:15108282
- Pign: ISO from ClinVar PMID:16199547
- Brca2 (BRCA2, DNA repair associated): ISO from ClinVar PMID:11897832
- Nprl3: ISO from ClinVar PMID:17576681
- Eef1a2: ISO from ClinVar PMID:25741868; ISO from ClinVar PMID:26633542; ISO from CTD PMID:29942082
- Ywhag: ISO from ClinVar PMID:25741868
- Fbn1: ISO from ClinVar PMID:24033266
- Myh7: ISO from ClinVar PMID:10862102
- Pak1: ISO from ClinVar PMID:25741868
- Atad3a: ISO from ClinVar PMID:25741868
- Atp6v0c: ISO from ClinVar PMID:25741868
- Pycr1: ISO from ClinVar PMID:19576563
- Cert1: ISO from ClinVar PMID:25741868; ISO from CTD PMID:29942082
- P2rx2: ISO from CTD PMID:12941474
- Vps33b: ISO from ClinVar PMID:15052268
- Kcnt1: ISO from ClinVar PMID:17576681; ISO from ClinVar PMID:18414213; ISO from ClinVar PMID:20301348
- Spast: ISO from ClinVar PMID:20932283
- Rab40c: ISO from ClinVar PMID:28492532
- Gldc: ISO from ClinVar PMID:10873393
- Col4a1: ISO from ClinVar PMID:17078022
- Slc9a6: ISO from ClinVar PMID:25741868
- Afg2a: ISO from ClinVar PMID:25741868
- Gabra3: ISO from ClinVar PMID:27572814
- Ilk: ISO from CTD PMID:20064661
- Nras: ISO from ClinVar PMID:25741868
- Suclg1: ISO from ClinVar PMID:20197121
- Lama1: ISO from ClinVar PMID:25741868
- Fanci: ISO from ClinVar PMID:15477547
- Gls: ISO from ClinVar PMID:25741868
- Rai1: ISO from ClinVar PMID:25741868
- Coq8a: ISO from ClinVar PMID:18414213
- Creld1 (CRELD disulfide isomerase 1): ISO from ClinVar PMID:25741868
- Tmc1: ISO from ClinVar PMID:24033266
- Nog: ISO from ClinVar PMID:25741868
- Kcna3: ISO from ClinVar PMID:25741868
- Dync1h1: ISO from ClinVar PMID:18466635
- Surf1: ISO from ClinVar PMID:25741868
- Cdh23: ISO from ClinVar PMID:28492532
- Chrna2: ISO from ClinVar PMID:24950454; ISO from ClinVar PMID:25741868
- Bsn: ISO from ClinVar PMID:25741868; ISS from MouseDO
- Ppfia3: ISO from ClinVar PMID:25741868
- Asxl3: ISO from ClinVar PMID:25741868; ISO from CTD PMID:29942082
- Tet3: ISO from ClinVar PMID:25741868
- Cacna2d2: ISO from ClinVar PMID:25741868; ISO from ClinVar PMID:28492532; ISS from MouseDO
- Tbc1d24: ISO from ClinVar PMID:23526554
- Epm2a: ISO from ClinVar PMID:25741868

Identifier: DOID:1826
Synonyms: aura; auras; awakening epilepsy; convulsions; cryptogenic epilepsies; cryptogenic epilepsy
Parent terms: is a brain disease
Child terms with annotated genes: Borjeson-Forssman-Lehmann syndrome (1); electroclinical syndrome (462); Baraitser-Winter syndrome (2); salt and pepper syndrome (7); Pitt-Hopkins syndrome (4); MEHMO syndrome (1); syndromic X-linked intellectual disability Hedera type (2); Christianson syndrome (9); autosomal dominant intellectual developmental disorder 60 with seizures (2); neurodevelopmental disorder with hypotonia, stereotypic hand movements, and impaired language (2); stress-induced childhood-onset neurodegeneration with variable ataxia and seizures (1); neurodevelopmental disorder with language delay and seizures (1); polyhydramnios, megalencephaly, and symptomatic epilepsy (1); neurodevelopmental disorder with hypotonia and speech delay (1); neurodevelopmental disorder with hypotonia, language delay, and skeletal defects with or without seizures (2); Halperin-Birk syndrome (1); neurodevelopmental disorder with seizures and gingival overgrowth (1); neurodevelopmental disorder with seizures, hypotonia, and variable spasticity (1); cerebellar atrophy, developmental delay, and seizures (1); cerebellar atrophy with seizures and variable developmental delay (2); neurodevelopmental disorder with ataxia and brain abnormalities (1); neurodevelopmental disorder with seizures and joint laxity (1); microcephaly, epilepsy, and diabetes syndrome (3); autosomal recessive spinocerebellar ataxia 12 (1); developmental delay and seizures with or without movement abnormalities (2); microcephaly, growth deficiency, seizures, and brain malformations (1); complex cortical dysplasia with other brain malformations 15 (1); neurodevelopmental disorder with regression, abnormal movements, loss of speech, and seizures (1); intellectual developmental disorder with autistic features and language delay, with or without seizures (1); branched-chain keto acid dehydrogenase kinase deficiency (1); pyridoxamine 5'-phosphate oxidase deficiency (1); Kohlschutter-Tonz syndrome (1); KINSSHIP syndrome (1); visual epilepsy (175); status epilepticus (212); generalized epilepsy (279); focal epilepsy (244); NEURODEVELOPMENTAL DISORDER WITH MICROCEPHALY, SEIZURES, AND NEONATAL CHOLESTASIS (1); Neurodevelopmental Disorder with Seizures and Speech and Walking Impairment (1); Intellectual Developmental Disorder with Dysmorphic Facies, Seizures, and Distal Limb Anomalies (1); Neurodevelopmental Disorder with Microcephaly, Epilepsy, and Hypomyelination (1); Hyperglycinemia, Lactic Acidosis, and Seizures (1); Intellectual Developmental Disorder with Seizures and Language Delay (1); Neurodevelopmental Disorder with Seizures and Brain Abnormalities (1); Wittwer Syndrome (2); NEURODEVELOPMENTAL DISORDER WITH ABSENT LANGUAGE AND VARIABLE SEIZURES (1); Neurodevelopmental Disorder with Seizures and Nonepileptic Hyperkinetic Movements (1); NEURODEVELOPMENTAL DISORDER WITH NONSPECIFIC BRAIN ABNORMALITIES AND WITH OR WITHOUT SEIZURES (2); ONYCHODYSTROPHY, OSTEODYSTROPHY, IMPAIRED INTELLECTUAL DEVELOPMENT, AND SEIZURES SYNDROME (1); Stomatin-Deficient Cryohydrocytosis with Mental Retardation, Seizures, Cataracts, and Massive Hepatosplenomegaly (1); POIRIER-BIENVENU NEURODEVELOPMENTAL SYNDROME (2); Progressive Microcephaly with Seizures and Cerebral and Cerebellar Atrophy (1); HYPOMAGNESEMIA, SEIZURES, AND INTELLECTUAL DISABILITY (2); NEURODEVELOPMENTAL DISORDER WITH SEIZURES, SPASTICITY, AND COMPLETE OR PARTIAL AGENESIS OF THE CORPUS CALLOSUM (1); NEURODEVELOPMENTAL DISORDER WITH DYSTONIA AND SEIZURES (1); Myopathy, Epilepsy, and Progressive Cerebral Atrophy (1); NEURODEVELOPMENTAL DISORDER WITH HYPERKINETIC MOVEMENTS, SEIZURES, AND STRUCTURAL BRAIN ABNORMALITIES (1); Alcohol Withdrawal Seizures (6); Neurodevelopmental Disorder with Epilepsy, Cataracts, Feeding Difficulties, and Delayed Brain Myelination (1); neurodevelopmental disorder with hearing loss, seizures, and brain abnormalities (1)
